Organism: Homo sapiens
Source: HGNC gene groups

Members (2):
- STK38
- STK38L

Gene group: Serine/threonine kinase 38 family (STK38)
STK38 and STK38L (also know as NDR1 and NDR2) are highly related AGC family serine/threonine kinases that are evolutionarily conserved from yeast to mammals. In various organisms they have been implicated in cellular proliferation, transcriptional asymmetry, DNA damage response, innate immunity, ciliogenesis, mitochondrial health and neuronal development. References: PMID:36446521.
Identifier: HGNC group 3493
Parent terms: subgroup of STK38/LATS kinase family
